Organism: Arabidopsis thaliana
Source: Gene Ontology annotations
Aspect: biological process
Evidence codes: IBA biological aspect of ancestor; IGI genetic interaction; IMP mutant phenotype

Genes annotated directly (8):
- CYP71 (cyclophilin71): acts upstream of or within, IMP PMID:17704213
- DWF4 (Cytochrome P450 superfamily protein): acts upstream of or within, IMP PMID:17908154
- PLDALPHA1 (phospholipase D alpha 1): acts upstream of or within, IMP PMID:26935351
- ZPR3 (binding protein): acts upstream of or within, IMP PMID:18055602
- DPA4 (AP2/B3-like transcriptional factor family protein): acts upstream of or within, IGI with MIR164a PMID:22675210 | involved in, IBA
- ZPR1 (binding protein): acts upstream of or within, IMP PMID:18055602
- SPL10 (squamosa promoter binding protein-like 10): acts upstream of or within, IMP PMID:19880401
- PIN1 (Auxin efflux carrier family protein): acts upstream of or within, IMP PMID:16971475

GO term: leaf shaping
The developmental process that pertains to the organization of a leaf in three-dimensional space once the structure has initially formed.
Identifier: GO:0010358
Parent terms: is a anatomical structure arrangement; part of leaf morphogenesis
